# GO0007219 notch signaling pathway

Organism: Rattus norvegicus
Source: miEAA, miRWalk GO mature

microRNAs (1):
rno-miR-34a-5p
